microRNA set: IER2
Species: Homo sapiens
Database: miEAA, miRTarBase mature

microRNAs (38):
hsa-miR-1245b-3p, hsa-miR-15a-5p, hsa-miR-15b-5p, hsa-miR-16-5p, hsa-miR-18a-3p, hsa-miR-1910-5p, hsa-miR-195-5p, hsa-miR-30c-5p, hsa-miR-3186-3p, hsa-miR-383-5p, hsa-miR-424-5p, hsa-miR-4530, hsa-miR-455-3p, hsa-miR-4787-5p, hsa-miR-497-5p, hsa-miR-510-5p, hsa-miR-539-5p, hsa-miR-548ae-3p, hsa-miR-548ah-3p, hsa-miR-548aj-3p, hsa-miR-548am-3p, hsa-miR-548ao-5p, hsa-miR-548aq-3p, hsa-miR-548ax, hsa-miR-548j-3p,
hsa-miR-548x-3p, hsa-miR-5582-3p, hsa-miR-5585-5p, hsa-miR-5694, hsa-miR-5700, hsa-miR-580-3p, hsa-miR-634, hsa-miR-6750-3p, hsa-miR-6752-5p, hsa-miR-6838-5p, hsa-miR-6842-5p, hsa-miR-7110-5p, hsa-miR-8066
